Gene set: 90S Preribosome (GO:0030686)
Species: Homo sapiens
Database: Enrichr library GO Cellular Component 2026
Set type: genes annotated to a Gene Ontology cellular component
Resource: http://www.geneontology.org/

Genes (12):
BMS1, HEATR1, KRI1, NOC2L, NOC4L, NOP14, NOP9, RRP36, SRFBP1, TBL3, TSR1, UTP20
